linear primary-alkylsulfatase activity
Escherichia coli K-12, Gene Ontology annotations

Catalysis of the reaction: a primary linear alkyl sulfate ester + H2O = a primary alcohol + H+ + sulfate.

Identifier: GO:0018741
Parent terms: is a sulfuric ester hydrolase activity
Aspect: molecular function
Evidence codes: IBA biological aspect of ancestor; IDA direct assay; IEA electronic annotation

Genes annotated directly (1):
- yjcS (linear primary-alkylsulfatase): enables, IDA PMID:25066955; IEA; IBA
